# X-linked nonsyndromic deafness

Organism: Saccharomyces cerevisiae S288C
Source: Alliance of Genome Resources disease annotations
Evidence codes: IMP mutant phenotype; ISS sequence or structural similarity

A nonsyndromic deafness characterized by an X-linked inheritance mode.

Associated genes (1):
- PRS1 (ribose phosphate diphosphokinase subunit PRS1): implicated, IMP PMID:23368839; ISS based on PRPS1 (Hsa) PMID:23368839

Further genes annotated to more specific terms (3):
- PRS2 (ribose phosphate diphosphokinase subunit PRS2)
- PRS3 (ribose phosphate diphosphokinase subunit PRS3)
- PRS4 (ribose phosphate diphosphokinase subunit PRS4)

Identifier: DOID:0050566
Synonyms: X-linked deafness
Parent terms: is a nonsyndromic deafness; is a X-linked monogenic disease; is a sensorineural hearing loss
Child terms with annotated genes: X-linked deafness 1 (3)
